calcium-dependent cysteine-type endopeptidase activity
Homo sapiens, Gene Ontology annotations

Catalysis of the hydrolysis of nonterminal peptide bonds in a polypeptide chain by a mechanism using a cysteine residue at the enzyme active center, and requiring the presence of calcium.

Identifier: GO:0004198
Parent terms: is a cysteine-type endopeptidase activity
Aspect: molecular function
Evidence codes: EXP inferred from experiment; IBA biological aspect of ancestor; IDA direct assay; IEA electronic annotation; IMP mutant phenotype; ISS sequence or structural similarity; TAS traceable author statement

Genes annotated directly (12):
- CAPN10 (calpain 10): enables, IMP PMID:15044459; IEA; IBA
- CAPN9 (calpain 9): enables, TAS PMID:9524069; IEA; IBA
- CAPNS1 (calpain small subunit 1): enables, IDA PMID:17646163; TAS PMID:8702541; IEA
- CAPN1 (calpain 1): enables, IDA PMID:16411745; TAS (has input GRIN2B) PMID:17526495; IDA (has input CASP7; part of protein maturation) PMID:19617626; EXP PMID:21531719; 4 more
- CAPN11 (calpain 11): enables, TAS PMID:10409436; IEA; IBA
- ADGB (androglobin): enables, IEA
- CAPN3 (calpain 3): enables, TAS PMID:9642272; IEA; ISS; IBA
- CAPNS2 (calpain small subunit 2): enables, IDA PMID:17646163; IEA
- CAPN6 (calpain 6): enables, TAS PMID:9503024
- CAPN2 (calpain 2): contributes to, IEA | enables, IDA PMID:12150984; TAS; IEA; ISS; 1 more
- CAPN7 (calpain 7): enables, IEA
- CAPN5 (calpain 5): enables, TAS PMID:9339374; IEA; IBA

Genes annotated directly: enables, IEA; IBA (5):
- CAPN8 (calpain 8)
- CAPN12 (calpain 12)
- CAPN14 (calpain 14)
- CAPN13 (calpain 13)
- CAPN15 (calpain 15)

Shown not to apply (1):
- CAPN6 : enables, IBA

Complexes and other annotated entities (1):
- M-Calpain complex: enables, IDA PMID:28319173
